Relations of Homo sapiens TMEM154 in curated interaction databases, through Pathway Commons

TMEM154 interacts with ABCB6 (BioGRID) [PMID 33961781]; ACACB (BioGRID) [PMID 33961781]; ARHGEF6 (BioGRID) [PMID 33961781]; ARHGEF7 (BioGRID) [PMID 33961781]; C12orf57 (BioGRID) [PMID 33961781]; CHSY1 (BioGRID) [PMID 33961781]; CLCA4 (BioGRID) [PMID 32296183]; CTSA (BioGRID) [PMID 32296183]; CYB561D2 (IntAct/BioGRID) [PMID 32296183]; FUNDC2 (IntAct/BioGRID) [PMID 32296183]; FXYD6 (IntAct/BioGRID) [PMID 32296183]; GET3 (IntAct/BioGRID) [PMID 32296183]; GIT1 (BioGRID) [PMID 33961781]; GIT2 (BioGRID) [PMID 33961781]; GJB2 (BioGRID) [PMID 33961781]; GYPA (IntAct/BioGRID) [PMID 32296183]; INTS7 (BioGRID) [PMID 33961781]; KLHL22 (BioGRID) [PMID 33961781]; LIPA (BioGRID) [PMID 33961781]; LMBR1 (BioGRID) [PMID 33961781]; MIP (IntAct/BioGRID) [PMID 32296183]; MTMR4 (BioGRID) [PMID 33961781]; OPA3 (BioGRID) [PMID 33961781]; ORC4 (BioGRID) [PMID 33961781]; PEX5 (BioGRID) [PMID 33961781].
TMEM154 interacts with PTCD2 (BioGRID) [PMID 33961781]; RPSA2 (BioGRID) [PMID 33961781]; SGTA (IntAct/BioGRID) [PMID 32296183]; SLC35A4 (IntAct/BioGRID) [PMID 32296183]; SMIM1 (IntAct/BioGRID) [PMID 32296183]; TMEM175 (BioGRID) [PMID 33961781]; TMEM19 (BioGRID) [PMID 33961781]; TMEM192 (BioGRID) [PMID 33961781]; TMEM68 (BioGRID) [PMID 33961781]; TPCN2 (BioGRID) [PMID 33961781]; VPS26A (BioGRID) [PMID 33961781]; XPO7 (BioGRID) [PMID 33961781]; ZER1 (BioGRID) [PMID 33961781].